protein-RNA adaptor activity
Drosophila melanogaster, Gene Ontology annotations

The binding activity of a protein that brings together another protein and an RNA, permitting those molecules to function in a coordinated way.

Identifier: GO:0140517
Parent terms: is a protein-macromolecule adaptor activity
Child terms with annotated genes: C5-methylcytidine-containing RNA reader activity (2); protein-RNA sequence-specific adaptor activity (3); protein-tRNA adaptor activity (1); N6-methyladenosine-containing RNA reader activity (3)
Aspect: molecular function
Evidence codes: IBA biological aspect of ancestor; IDA direct assay; ISS sequence or structural similarity; TAS traceable author statement

Genes annotated directly (9):
- CG15390 (uncharacterized protein): enables, ISS
- cup (cup): enables, IDA PMID:37553798
- Marf1 (Meiosis regulator and mRNA stability factor 1): enables, IDA (has input CycA; has input CCR4-NOT complex; part of 3'-UTR-mediated mRNA destabilization) PMID:30279526
- msl-2 (male-specific lethal 2): enables, IDA (has input X chromosome located dosage compensation complex, transcription activating; has input RNAcentral:URS00003DAD4B_7227) PMID:33208948; IDA (part of dosage compensation by hyperactivation of X chromosome; part of protein localization to chromatin; occurs in X chromosome; has input lncRNA:roX2; has input X chromosome located dosage compensation complex, transcription activating) PMID:33208948
- Psi (P-element somatic inhibitor): enables, IDA (has input FB:FBgn0013311; has input snRNP-U1-70K) PMID:7958851
- Rox8 (Rox8): enables, IDA (has input yki; part of positive regulation of hippo signaling; has input RISC complex) PMID:33203680; IBA
- smg (smaug): enables, TAS (has input nanos; has input Not3) PMID:36951092
- Unr (Upstream of N-ras): enables, IDA (has input mle; has input RNAcentral:URS00003DAD4B_7227) PMID:25158899; IBA
- WDR79 (WD repeat domain 79): enables, IDA (part of Cajal body organization) PMID:24149844

Genes annotated directly: enables, IBA (5):
elav CG34354 fne Rbp9 trv

Further genes annotated to more specific terms (9):
CG15014, yps, roq, Tis11, Ythdc1, Fmr1, P32, Ythdf, BicC
